regulation of striated muscle cell differentiation
Rattus norvegicus, Gene Ontology annotations

Any process that modulates the frequency, rate or extent of striated muscle cell differentiation.

Identifier: GO:0051153
Parent terms: is a regulation of muscle cell differentiation
Regulates: regulates striated muscle cell differentiation
Child terms with annotated genes: regulation of myotube differentiation (46); negative regulation of striated muscle cell differentiation (45); positive regulation of striated muscle cell differentiation (66); regulation of cardiac muscle cell differentiation (23)
Aspect: biological process
Evidence codes: ISO sequence orthology

Genes annotated directly (3):
- Hdac9 (histone deacetylase 9): acts upstream of or within, ISO
- Hdac4 (histone deacetylase 4): acts upstream of or within, ISO
- Hdac5 (histone deacetylase 5): acts upstream of or within, ISO

Further genes annotated to more specific terms (112):
Cyp26b1, Slc25a4, Mylk3, Cav3, Ezh2, Xbp1, Ccnd2, Parp2, Mir1a-1, Myocd, Hamp, Bmp4, Foxp1, Prox1, Prkd1, Wnt3a, Hopx, Smad4, Shox2, Myf5, Sox6, Rbm38, Adrb1, Mir499a, Rgs2,
Ccn4, Dkk1, Lmod3, Edn1, Sik1, Pin1, Trim32, Efnb2, Mir451a, Ybx1, Gsk3a, Csf1r, Tomm70, Neu2, Rpl3l, Bcl2, Ppara, Zfp418, Bhlha15, Ctdp1, Nek5, Msx1, Mir19b1, Fdps, Pak1,
Shh, Trpv1, Ccn3, Sirt1, Ddx39b, Yy1, Mesp1, Mir19a, Mapk14, Kat2a, Nrg1, Ep300, Igf1, Tbx1, Fzd7, Myf6, Fbxo22, Notch1, Mtor, Nln, Myog, Gsk3b, Tgfb1, Mamstr, Mmp14,
Nr3c1, Myod1, Tmem119, Akap6, Akap1, Mir1, Mef2c, Mir204, Rbm24, Ankrd2, Trim72, Bmp10, Bhlhe41, Smyd1, Bdnf, Trip10, Hdac3, Piezo1, Mir19b2, Csrp3, Maml1, Plpp7, G6pd, Daxx, Frs2,
Arrb2, Bmp2, Thra, Dll1, Morf4l2, Nkx2-5, Rbm10, Rgs4, Atp11a, Actn3, Pi16, Dmpk
